ZNF354B (zinc finger protein 354B)
Homo sapiens, ChEA3 tissue library, muscle

Content: genes co-expressed with the factor in samples of this tissue

Co-expressed genes (300):
LPP, MYH11, GLP2R, AK3P5, DIP2C-AS1, NT5DC3, VIP, GRIK3, RP11-117N2.2, TACR2, C3orf70, RP11-631M6.3, UGT1A7, MCL1, PRKCB, AC079753.4, MYLK, PRIMA1, DENND3, MAB21L2, SMCHD1, SREK1, AQP8, BTC, ISG20,
BIRC3, RGS2, PLSCR2, INTS6, LRRTM2, ACTG2, PDZRN4, PCSK7, VMP1, PI15, RP11-379I19.2, PARP8, TNS1, UBXN10, EPHA6, FOXP2, MTCYBP21, RP11-598O12.1, SLFNL1, RNF149, RP11-157L3.11, RBFOX3, KCNMA1, BMP3, LHCGR,
IRF1, RP11-462D18.2, DDX60L, CLCA4, NDE1, KRT24, ZDHHC4P1, RP11-301A5.2, RP11-231N9.1, AC092881.1, CHRM3, CDHR3, RP11-346E8.1, PCP4L1, RNF213, CSRP1, PLSCR1, FOXP1, PIRT, MEIS1, ZNF33BP1, THEMIS2, AC159540.14, LHFPL5, AP000769.1,
GBP5, RGS1, CHD1, MX2, TATDN1P1, NECAB1, RP1-261D10.1, STON1-GTF2A1L, NAMPT, ZNF207, NRSN1, HPGD, FNBP1, TLR2, RAD17P2, FZD5, PARP14, NKX2-3, SLC26A2, STARD9, CDK17, GSAP, UGT1A13P, SPATA13, CRISPLD2,
RP11-157K17.5, CNGA3, FOSL2, RASA2, PDE3B, LIPI, ATP6V0E1P1, ZNF655, CTB-133G6.1, RHOB, SHOC1, MXD1, KLF6, FAXC, GPR17, GCNT7, TACC1, RPS16P5, NOD2, STON1, TLDC2, SORL1, NFE2L3, SMG1P1, RESF1,
SHANK2, RP11-225N10.3, MYO7B, CDH19, ADGRB3, TREML2, GTF2A1L, AC016549.1, DDX60, MARK2P8, MTND4P8, PTBP2, FCF1P5, PTPRE, MLKL, RP1-168P16.3, HSPE1P11, RP1-21O18.3, USP12, PLEKHA3, GNAO1, PRICKLE2, LIPN, RASSF3, BLZF2P,
RP11-792A8.3, PTCHD1, REPS2, ITGAX, ZNF415P1, SLA, FPR1, NPIPB5, PPP1R12A, SAMSN1, DNAJB3P, TPSG1, TLR1, TPRKBP2, RP11-274J7.3, SAMD9, ADGB, ZNFX1, RP11-462B18.1, RFX2, IRAK3, RPS20P15, AC096921.2, RP11-354B3.1, GK5,
S1PR3, HERC5, PARP12, NAIP, NABP1, IFI44L, CNTNAP3B, AMZ2P2, EIF4EP1, IFNK, HS3ST2, CYTIP, PARP9, ETV6, NPIPB4, PFN1P2, HDC, SMG1P3, RP11-526D8.11, NUFIP2, AC010886.2, INSYN2A, CCT4P2, RP11-437B10.1, LCP2,
CHL1, CRYBG3, MS4A12, RBM25, MTND4P22, MAP3K8, TAC4, SP110, MTND5P24, RBMS1P1, RP11-351O1.4, RP11-420A21.1, GTSF1, CTSS, RP11-114M5.1, AC008984.7, RP11-383F6.1, DDX3X, TREM1, EIF2AK2, IL18RAP, PIK3AP1, IL4R, RP11-292B8.2, RIGI,
ABC7-481722F1.1, DTX3L, MX1, PRSS48, PHC3, EFCAB13, CLEC4D, GBP1, FBXL2, ATXN7, IFI44, SLC11A1, ALOX5, JMJD1C, MTCO3P5, RPS20P22, RBM39, SLED1, TMOD2, NLRP3, CCNJP2, CHD2, CD300E, BEST1, MCTP2,
SLMAP, RP11-2H8.4, TMIGD1, MMP19, OAS1, SMG1, PLEKHH2, SBF1P1, KIT, DMXL2, IFIT1, PTTG1P1, RP11-391L3.5, GEM, IL1R2, HERC6, ANKRD36, RP1-179N16.3, ISG15, FABP1, MTND4LP12, CSF3R, RP11-470B22.1, PSD, RUBCNL,
PLA2G2F, TDRD7, EPSTI1, UBE2L2, SEZ6, NCKAP1L, RP11-182I10.2, IFIT3, OSM, BNIP3P40, LETM2, IL7R, SLC5A7, OAS2, ZNF587B, MTCO2P5, GPCPD1, MGAM, NBEA, ADGRG3, NFKBIZ, NPY4R2, RNF169, GPR132, RBM17P2
